# staphyloenterotoxemia

Organism: Homo sapiens
Source: Harmonizome dataset DISEASES Text-mining Gene-Disease Association Evidence Scores
Set type: disease
Association: gene-disease associations from automated text-mining of biomedical literature
Measurement: association by text-mining

A primary bacterial infectious disease that results_in infection located_in intestine caused by eating food contaminated with enterotoxins produced by bacteria, has_material_basis_in Staphylococcus aureus. The infection has_symptom diarrhea, has_symptom vomiting, has_symptom nausea, has_symptom cramps, and has_symptom weakness. (Human Disease Ontology, DOID_96)

Genes (21):
- SELENOV (selenoprotein V)
- SELENOK (selenoprotein K)
- FUT2 (fucosyltransferase 2 (H blood group))
- SELENOM (selenoprotein M)
- EPHA4 (EPH receptor A4)
- SELENOO (selenoprotein O)
- TMEM126A (transmembrane protein 126A)
- SELENOH (selenoprotein H)
- SELENOI (selenoprotein I)
- TADA3 (transcriptional adaptor 3)
- SELENOS (selenoprotein S)
- NR4A1 (nuclear receptor subfamily 4 group A member 1)
- NDUFA9 (NADH:ubiquinone oxidoreductase subunit A9)
- BORA (BORA aurora kinase A activator)
- SELP (selectin P)
- SETD2 (SET domain containing 2, histone lysine methyltransferase)
- IGHV3-30 (immunoglobulin heavy variable 3-30)
- SELL (selectin L)
- IVD (isovaleryl-CoA dehydrogenase)
- SUMF2 (sulfatase modifying factor 2)
- ST8SIA2 (ST8 alpha-N-acetyl-neuraminide alpha-2,8-sialyltransferase 2)
